Organism: Rattus norvegicus
Source: Rat Genome Database disease ontology annotations
Evidence codes: ISO sequence orthology

Genes annotated directly (1):
- Stil (STIL, centriolar assembly protein): ISO from CTD; ISO from OMIM; ISO from ClinVar PMID:18414213

Disease: primary autosomal recessive microcephaly 7
A primary autosomal recessive microcephaly that has material basis in homozygous or compound heterozygous mutation in the STIL gene on chromosome 1p33.
Identifier: DOID:0070278
Synonyms: MCPH7; STIL-related condition
Parent terms: is a autosomal recessive primary microcephaly
